Microcoria
Homo sapiens, Human Phenotype Ontology gene annotations

A small pupil (typically diameter less than 2 mm) that dilates poorly or not at all in response to topically administered mydriatic drugs.

Identifier: HP:0025492
Parent terms: is a Abnormal pupil morphology; is a Ocular anterior segment dysgenesis

Genes with this phenotype in their diseases (4):
- LAMB2 (laminin subunit beta 2): Pierson syndrome (ORPHA:2670, frequent); Pierson syndrome (OMIM:609049, 6/19)
- RBP4 (retinol binding protein 4): microphthalmia, isolated, with coloboma 10 (OMIM:616428, 1/15)
- TONSL (tonsoku like, DNA repair protein): SPONASTRIME dysplasia (ORPHA:93357, occasional)
- GFAP (glial fibrillary acidic protein): Alexander disease (OMIM:203450, 1/1)
